Enfuvirtide
Homo sapiens, DSigDB

Evidence: text mining of abstracts

Genes named with it (6):
- CCR5 (C-C motif chemokine receptor 5): PMID 20300783, 22634184, 21843318, 22044225, 21289125, 23541872
- CD4 (CD4 molecule): PMID 22997073, 20001856, 24365663, 19841590, 21851330, 20400408
- ERVW-1 (endogenous retrovirus group W member 1, envelope): PMID 20352107, 23092283, 23565220, 22188777, 20937812, 21128887
- ITIH4 (inter-alpha-trypsin inhibitor heavy chain 4): PMID 23092283, 21128887, 22440966, 21802104, 22044225, 21289125
- KALRN (kalirin RhoGEF kinase): PMID 20974573, 21041921, 20854144, 21412388, 20801782
- TACR2 (tachykinin receptor 2): PMID 21198428, 22044225, 22293827, 22615275, 23593565, 21412427
